Set: KLHDC2
Species: Homo sapiens
Database: Harmonizome dataset Pathway Commons Protein-Protein Interactions
Description: kelch domain containing 2.  (NCBI Entrez Gene Database, 23588)
Link: http://www.ncbi.nlm.nih.gov/gene/23588
Set type: interacting protein
Association: protein-protein associations from low-throughput or high-throughput protein-protein interaction data
Measurement: association by data aggregation

Genes (257):
ATP1B3, GPAT4, LRPPRC, RAB7A, ESYT1, PRKAR2A, SKP1, ELOB, TRAP1, LMBR1, HNF4A, RPL3, NUP210, HSPD1, DHRS7, YME1L1, RDH11, PJA2, ATP5F1A, GOLGA2, TTI1, YWHAG, SLC25A5, SUCLA2, ACSL3,
GLUD1, GDPD1, SPTLC1, RAB8A, CLPTM1, RAB2A, CAPRIN1, LETM1, NUDCD3, CUL1, CLPB, NSDHL, STRN4, PRKDC, DYNC1LI2, ATP1A1, TOR1AIP1, SLC3A2, STT3B, TUBA1B, RFC3, STT3A, TUBB4B, TMX1, KPNA2,
SCCPDH, EZH2, PGRMC2, HSPA1B, SEC22B, CUL5, BCAP31, LPCAT1, AMFR, SPAG5, ARFGEF2, DPM1, DYNC1LI1, SFN, FAF2, PTPN1, MTDH, PGAM5, DNAJB12, SRP68, DYNC1I2, NDUFS3, FANCD2, CANX, PPP6C,
HACD3, FAR1, DDX20, ATP2B4, CUL4B, MED25, UBC, WDR11, CLCC1, COPB2, VAT1, RAB5B, MED17, YWHAZ, HLA-C, NIPSNAP1, IPO8, MED20, B3GNT1, ATAD3A, ATP2A2, TUFM, PHGDH, SRPRB, VHL,
RAB4A, BRWD1, SCO2, ALDH3A2, SMC3, AGPS, DHRS7B, ARL8B, KLHL13, COMT, CERS1, RAD23B, CDK19, XPO5, ACSL1, PPT1, CUL2, PIKFYVE, NDUFS2, MTX1, AIFM1, ATR, SLC25A3, UBXN7, RAB5C,
SCAMP3, EMD, HUWE1, DDOST, MED16, LRRC59, CSTF1, HSD17B12, YWHAB, COPB1, ATAD3B, NOP58, APMAP, HAX1, SRP72, ACSL4, HADHA, UBR1, ELOC, UBR5, TOMM70, MED8, NCLN, IPO7, MON2,
RAB6A, TM9SF4, AUP1, HSPA8, MED26, DYNC1H1, TMED9, ESYT2, RDH13, BRWD3, DDX19B, SACM1L, MED15, RBX1, TOPORS, CYB5R3, MED4, DNAJA2, DHCR7, CLPX, VCP, TBCD, DDB1, MDN1, RPL14,
KLHL22, UNC45A, SMC1A, CYP51A1, WDR26, EPHX1, RAB14, KLHL12, VAC14, MED27, OSBPL8, DCUN1D1, YWHAE, TIMM50, SEC61A1, TMEM161A, SLC7A5, NOMO1, UBE3C, PTOV1, BIRC2, SPTLC2, MOGS, POLR2B, MED24,
WRNIP1, PTGES2, MED9, RUVBL1, PGRMC1, YWHAQ, UBR4, FDFT1, NUP205, AFG3L2, POLR2A, KBTBD7, KLHDC3, TRAFD1, GCN1, ATP5F1B, DCAF1, ATP5PB, UBR2, CAD, MED13, PYCR2, CIP2A, XPO1, RPN1,
ATP5F1C, COPA, PSMC6, LMAN2, TRIM28, TUBA1C, TBC1D15, NLRX1, ATP5PO, CCNC, MED13L, TNPO1, MED29, RAI14, MED14, DNAJA1, HM13, ARFGEF1, CUL4A, SCFD1, TRIP13, HECTD1, CUL3, AKAP8L, MED12,
TFRC, MED23, RTN4, GNPAT, NUP93, HEATR1, RAB11A
